tRNA aminoacylation for protein translation
Candidozyma auris, Gene Ontology annotations

The synthesis of aminoacyl tRNA by the formation of an ester bond between the 3'-hydroxyl group of the most 3' adenosine of the tRNA and the alpha carboxylic acid group of an amino acid, to be used in ribosome-mediated polypeptide synthesis.

Identifier: GO:0006418
Parent terms: is a tRNA aminoacylation; part of translation
Child terms with annotated genes: alanyl-tRNA aminoacylation (3); arginyl-tRNA aminoacylation (1); asparaginyl-tRNA aminoacylation (2); aspartyl-tRNA aminoacylation (1); cysteinyl-tRNA aminoacylation (1); glutamyl-tRNA aminoacylation (3); glutaminyl-tRNA aminoacylation (1); glycyl-tRNA aminoacylation (1); histidyl-tRNA aminoacylation (1); isoleucyl-tRNA aminoacylation (3); leucyl-tRNA aminoacylation (2); lysyl-tRNA aminoacylation (3); methionyl-tRNA aminoacylation (2); phenylalanyl-tRNA aminoacylation (4); prolyl-tRNA aminoacylation (3); seryl-tRNA aminoacylation (3); threonyl-tRNA aminoacylation (3); tryptophanyl-tRNA aminoacylation (4); tyrosyl-tRNA aminoacylation (3); valyl-tRNA aminoacylation (1)
Aspect: biological process
Evidence codes: IEA electronic annotation

Genes annotated directly: acts upstream of or within, IEA (55):
- B9J08_001095
- CJI97_000356
- B9J08_001156
- B9J08_004993
- B9J08_002116
- CJI97_002304
- CJI97_000203
- B9J08_004297
- CJI97_003365
- B9J08_005057
- B9J08_000522
- CJI97_002833
- B9J08_002113
- B9J08_003501
- B9J08_002778
- CJI97_002190
- CJI97_004463
- CJI97_003575
- CJI97_004721
- CJI97_004359
- B9J08_002826
- CJI97_002307
- B9J08_003708
- CJI97_002704
- CJI97_002426
- B9J08_001413
- CJI97_001686
- CJI97_005076
- B9J08_003290
- B9J08_000200
- B9J08_001797
- B9J08_001999
- B9J08_001878
- CJI97_002458
- B9J08_001624
- CJI97_001511
- B9J08_004730
- B9J08_001049
- B9J08_002651
- B9J08_003256
- CJI97_005141
- CJI97_003782
- B9J08_002115
- CJI97_002539
- CJI97_001191
- CJI97_004103
- B9J08_001765
- CJI97_000524
- CJI97_002881
- CJI97_002306
- B9J08_003918
- B9J08_004400
- CJI97_003331
- CJI97_001450
- B9J08_004145

Further genes annotated to more specific terms (11):
- CJI97_001430
- CJI97_003405
- B9J08_000356
- CJI97_001069
- CJI97_004208
- CJI97_000994
- B9J08_003330
- B9J08_003934
- CJI97_001484
- CJI97_004088
- CJI97_000789
